Organism: Homo sapiens
Source: Harmonizome dataset GeneRIF Biological Term Annotations
Set type: biological term
Association: gene-biological term associations from literature-supported statements describing functions of genes
Measurement: association by literature curation

Genes (19):
PPARG, MACC1, SRD5A2, ANKRD30A, AKR1C3, CDKN2A, DYNC1I1, PAPSS1, PEG10, SGCE, SRD5A1, SULT1E1, AKR1C1, CXCL1, MMP3, AKR1C2, PPP2CA, SPN, APOE

Gene list: tumorous
